hypogonadotropic hypogonadism 5 with or without anosmia
Xenopus laevis, Alliance of Genome Resources disease annotations

A hypogonadotropic hypogonadism that is characterized by autosomal dominant inheritance and has material basis in heterozygous mutation in the CHD7 gene on chromosome 8q12.

Identifier: DOID:0090084
Synonyms: HH5
Parent terms: is a autosomal dominant disease; is a hypogonadotropic hypogonadism
Evidence codes: IEA electronic annotation

Associated genes (2):
- chd7.L (chromodomain helicase DNA binding protein 7 L homeolog): implicated via orthology, IEA based on CHD7 (Hsa)
- chd7.S (chromodomain helicase DNA binding protein 7 S homeolog): implicated via orthology, IEA based on CHD7 (Hsa)
